GO term: interferon-mediated signaling pathway
Species: Rattus norvegicus
Database: Gene Ontology annotations
Description: The series of molecular signals initiated by type II interferon binding to its receptor on the surface of a target cell, and ending with the regulation of a downstream cellular process, e.g. transcription. Type II interferon is also known as interferon-gamma.
Identifier: GO:0140888
Synonyms: interferon signaling pathway; interferon-activated signaling pathway
Parent terms: is a cytokine-mediated signaling pathway
Child terms with annotated genes: type III interferon-mediated signaling pathway (3); type II interferon-mediated signaling pathway (11); type I interferon-mediated signaling pathway (39)
Aspect: biological process
Evidence codes: ISO sequence orthology

Genes annotated directly (1):
- Epg5 (ectopic P-granules 5 autophagy tethering factor): acts upstream of or within, ISO

Further genes annotated to more specific terms (46):
- Ifnar2 (interferon alpha and beta receptor subunit 2)
- Gpr108 (G protein-coupled receptor 108)
- Trim65 (tripartite motif-containing 65)
- Oas3 (2'-5'-oligoadenylate synthetase 3)
- Stat2 (signal transducer and activator of transcription 2)
- Stat4 (signal transducer and activator of transcription 4)
- Ifitm3 (interferon induced transmembrane protein 3)
- Ifi27 (interferon, alpha-inducible protein 27)
- Oasl2 (2'-5' oligoadenylate synthetase-like 2)
- Stat1 (signal transducer and activator of transcription 1)
- Jak1 (Janus kinase 1)
- Oasl (2'-5'-oligoadenylate synthetase-like)
- Trex1 (three prime repair exonuclease 1)
- Jak2 (Janus kinase 2)
- Ifne (interferon, epsilon)
- Oas1i (2 ' -5 ' oligoadenylate synthetase 1I)
- LOC120103159 (interferon alpha-12-like)
- Ifitm1 (interferon induced transmembrane protein 1)
- Ifng (interferon gamma)
- Oas1d (2'-5' oligoadenylate synthetase 1D)
- Ifngr2 (interferon gamma receptor 2)
- Hdac4 (histone deacetylase 4)
- Irf1 (interferon regulatory factor 1)
- Irak1 (interleukin-1 receptor-associated kinase 1)
- LOC120103158 (interferon alpha-12-like)
- Tyk2 (tyrosine kinase 2)
- Ifna1 (interferon, alpha 1)
- Tp53 (tumor protein p53)
- Ifih1 (interferon induced with helicase C domain 1)
- Irf3 (interferon regulatory factor 3)
- Sin3a (SIN3 transcription regulator family member A)
- Oas1h (2 ' -5 ' oligoadenylate synthetase 1H)
- Ifna4l1 (interferon, alpha 4 like 1)
- Oas1b (2-5 oligoadenylate synthetase 1B)
- Ifna5 (interferon, alpha 5)
- Ifnk (interferon kappa)
- Ifna4 (interferon, alpha 4)
- Ifnb1 (interferon beta 1)
- Ciita (class II, major histocompatibility complex, transactivator)
- Ifngr1 (interferon gamma receptor 1)
- Oas2 (2'-5' oligoadenylate synthetase 2)
- Irf7 (interferon regulatory factor 7)
- Myd88 (MYD88, innate immune signal transduction adaptor)
- Oas1a (2'-5' oligoadenylate synthetase 1A)
- Ifnar1 (interferon alpha and beta receptor subunit 1)
- Cr2 (complement C3d receptor 2)
